# DEFB4A

Organism: Homo sapiens
Source: miEAA, miRTarBase mature

microRNAs (2):
hsa-miR-26b-5p hsa-miR-335-5p
